Drugs and their targets in the Therapeutic Target Database (DSigDB)
Organism: Homo sapiens

[N40,Pro1,Tyr4,Nle 14]BB: inhibitor of GRPR
Universal ligand: inhibitor of GRPR, BRS3
CHEMBL414307: inhibitor of GRPR, BRS3
9-N-methyl-8-methoxy-manzamine A: inhibitor of GSK3B
UNII-822M3GYM67: drug s of GSK3B
CHEMBL1210175: inhibitor of GSK3B
SKF-62604: inhibitor of GSK3B
12,13-dehydromanzamine A: inhibitor of GSK3B
CHEMBL1097694: inhibitor of GSK3B
CHEMBL400717: inhibitor of GSK3B
8-OH-MANZAMINE A: inhibitor of GSK3B
CHEMBL1086780: inhibitor of GSK3B
CHEMBL403562: inhibitor of GSK3B
manzamine Y: inhibitor of GSK3B
neo-Kauluamine: inhibitor of GSK3B
CHEMBL1210236: inhibitor of GSK3B
CHEMBL403561: inhibitor of GSK3B
CHEMBL1086639: inhibitor of GSK3B
SB-409513: inhibitor of GSK3B
CHEMBL1083208: inhibitor of GSK3B
CHEMBL1084684: inhibitor of GSK3B
556813-39-9: inhibitor of GSK3B
CHEMBL414128: inhibitor of GSK3B
Meridianin C: inhibitor of GSK3B
CHEMBL252520: inhibitor of GSK3B
CHEMBL1095040: inhibitor of GSK3B
CHEMBL1077260: inhibitor of GSK3B
CHEMBL1084681: inhibitor of GSK3B
6-hydroxymanzamine A: inhibitor of GSK3B
CHEMBL1086638: inhibitor of GSK3B
AGN-PC-079LJ4: inhibitor of GSK3B
CHEMBL1082237: inhibitor of GSK3B
UNII-CMQ1L0E91Y: inhibitor of GSK3B
CHEMBL1086781: inhibitor of GSK3B
CHEMBL1085918: inhibitor of GSK3B
AR-A014418: inhibitor of GSK3B
CHEMBL1086782: inhibitor of GSK3B
CHEMBL1086176: inhibitor of GSK3B
CHEMBL1082235: inhibitor of GSK3B
Manzamine E: inhibitor of GSK3B
